# TG(16:0/22:5(7Z,10Z,13Z,16Z,19Z)/22:4(7Z,10Z,13Z,16Z))

Organism: Homo sapiens
Source: Harmonizome dataset HMDB Metabolites of Enzymes
Set type: metabolite
Association: protein-metabolite associations by manual literature curation
Measurement: association by literature curation

Genes (34):
APOA1, APOA4, APOA5, APOB, APOC3, APOE, CD36, CEL, CES1, CETP, CPT1A, CPT1B, CPT2, DGAT1, DGAT2, LIPA, LIPC, LIPE, LIPF, LIPG, LPL, MGLL, MOGAT1, MOGAT2, MOGAT3,
MTTP, P4HB, PLB1, PNLIP, PNLIPRP1, PNLIPRP2, PNPLA3, PNPLA4, SLC27A1

Link: http://www.hmdb.ca/metabolites/HMDB44604
